promoter-specific chromatin binding (GO:1990841)
Homo sapiens, miEAA, GO Annotations indirect mature

microRNAs (930):
hsa-miR-542-3p, hsa-miR-92a-2-5p, hsa-miR-1827, hsa-miR-2681-5p, hsa-miR-199a-5p, hsa-miR-4723-5p, hsa-miR-4757-5p, hsa-miR-3928-3p, hsa-miR-4682, hsa-miR-136-5p, hsa-miR-577, hsa-miR-583, hsa-miR-4639-3p, hsa-miR-3662, hsa-miR-4272, hsa-miR-1225-3p, hsa-miR-30c-5p, hsa-miR-548d-5p, hsa-miR-4293, hsa-miR-639, hsa-miR-548at-5p, hsa-miR-487b-3p, hsa-miR-548t-3p, hsa-miR-92b-3p, hsa-miR-4786-5p,
hsa-miR-620, hsa-miR-3529-3p, hsa-miR-5591-5p, hsa-miR-644a, hsa-miR-548h-5p, hsa-miR-7150, hsa-miR-449c-5p, hsa-miR-34b-5p, hsa-miR-4294, hsa-miR-4717-3p, hsa-miR-342-3p, hsa-miR-3926, hsa-miR-6507-3p, hsa-miR-3120-3p, hsa-miR-22-3p, hsa-miR-329-3p, hsa-miR-4693-5p, hsa-miR-1270, hsa-miR-2682-5p, hsa-miR-4265, hsa-miR-3912-5p, hsa-miR-1292-5p, hsa-miR-6754-5p, hsa-miR-493-5p, hsa-miR-29c-3p,
hsa-miR-616-5p, hsa-miR-6753-5p, hsa-miR-98-5p, hsa-miR-151a-5p, hsa-miR-320a-3p, hsa-miR-548s, hsa-miR-6513-5p, hsa-miR-762, hsa-miR-665, hsa-miR-708-5p, hsa-miR-4643, hsa-miR-3611, hsa-miR-223-3p, hsa-miR-125b-5p, hsa-miR-181b-2-3p, hsa-miR-4495, hsa-miR-6738-5p, hsa-miR-4701-5p, hsa-miR-484, hsa-miR-24-3p, hsa-miR-1292-3p, hsa-miR-148a-3p, hsa-miR-646, hsa-miR-622, hsa-miR-378h,
hsa-miR-1299, hsa-let-7c-3p, hsa-miR-3190-5p, hsa-miR-1184, hsa-miR-4646-3p, hsa-miR-605-5p, hsa-miR-6860, hsa-miR-3135b, hsa-miR-624-3p, hsa-miR-548j-5p, hsa-miR-6796-5p, hsa-miR-548ae-3p, hsa-miR-200b-5p, hsa-miR-6511a-5p, hsa-miR-106a-5p, hsa-miR-6740-5p, hsa-miR-202-5p, hsa-miR-205-5p, hsa-miR-3188, hsa-miR-6807-5p, hsa-miR-7110-5p, hsa-miR-3065-3p, hsa-miR-4309, hsa-miR-6890-5p, hsa-miR-1233-5p,
hsa-miR-3163, hsa-miR-369-3p, hsa-miR-140-5p, hsa-miR-548h-3p, hsa-miR-6076, hsa-miR-34a-3p, hsa-miR-429, hsa-miR-4314, hsa-miR-6867-5p, hsa-miR-1285-3p, hsa-miR-214-3p, hsa-miR-4458, hsa-miR-17-5p, hsa-miR-559, hsa-miR-1200, hsa-miR-608, hsa-miR-9-5p, hsa-miR-7703, hsa-miR-501-5p, hsa-miR-6817-5p, hsa-miR-642b-3p, hsa-miR-1267, hsa-miR-568, hsa-miR-578, hsa-miR-3187-3p,
hsa-miR-3187-5p, hsa-miR-135a-5p, hsa-miR-1276, hsa-miR-219a-5p, hsa-miR-4692, hsa-miR-4697-3p, hsa-miR-4514, hsa-miR-519d-3p, hsa-miR-210-3p, hsa-miR-5010-5p, hsa-miR-3714, hsa-miR-6882-5p, hsa-miR-4493, hsa-miR-129-2-3p, hsa-miR-4770, hsa-miR-3185, hsa-miR-6858-5p, hsa-miR-7854-3p, hsa-miR-181b-3p, hsa-miR-4277, hsa-miR-4271, hsa-miR-7106-5p, hsa-miR-6769a-5p, hsa-miR-1178-5p, hsa-miR-6513-3p,
hsa-miR-6829-3p, hsa-miR-3915, hsa-miR-6748-3p, hsa-miR-4696, hsa-miR-128-3p, hsa-miR-92a-1-5p, hsa-miR-5583-3p, hsa-miR-888-3p, hsa-miR-149-3p, hsa-miR-5189-5p, hsa-miR-4802-5p, hsa-miR-28-5p, hsa-miR-3929, hsa-miR-450a-1-3p, hsa-miR-4531, hsa-miR-320b, hsa-miR-450a-2-3p, hsa-miR-8485, hsa-miR-378g, hsa-miR-548e-5p, hsa-miR-1914-3p, hsa-miR-215-5p, hsa-miR-647, hsa-miR-30b-3p, hsa-miR-4763-3p,
hsa-let-7i-5p, hsa-miR-597-3p, hsa-miR-495-3p, hsa-miR-4266, hsa-miR-196b-5p, hsa-miR-6825-5p, hsa-miR-1182, hsa-miR-625-5p, hsa-miR-383-3p, hsa-miR-3150b-3p, hsa-miR-937-5p, hsa-miR-6514-5p, hsa-miR-200a-5p, hsa-miR-21-3p, hsa-miR-6812-5p, hsa-miR-181a-3p, hsa-miR-6842-3p, hsa-miR-587, hsa-miR-3154, hsa-miR-3688-3p, hsa-miR-1343-3p, hsa-miR-939-3p, hsa-miR-4435, hsa-miR-378j, hsa-miR-6732-5p,
hsa-miR-125a-5p, hsa-miR-6832-3p, hsa-miR-3160-3p, hsa-miR-197-3p, hsa-miR-4498, hsa-miR-18a-3p, hsa-miR-212-5p, hsa-miR-494-3p, hsa-miR-1252-5p, hsa-miR-98-3p, hsa-miR-320c, hsa-miR-759, hsa-miR-7154-3p, hsa-miR-4796-3p, hsa-miR-296-3p, hsa-miR-203b-3p, hsa-miR-483-5p, hsa-miR-19a-3p, hsa-miR-548as-3p, hsa-miR-2467-3p, hsa-miR-548am-3p, hsa-miR-586, hsa-miR-4689, hsa-miR-4447, hsa-miR-302d-5p,
hsa-miR-191-5p, hsa-miR-769-5p, hsa-miR-5698, hsa-miR-6855-5p, hsa-miR-4755-5p, hsa-miR-4728-3p, hsa-miR-1205, hsa-miR-378f, hsa-miR-548q, hsa-miR-27b-3p, hsa-miR-651-5p, hsa-miR-3913-5p, hsa-miR-145-5p, hsa-miR-548i, hsa-miR-6882-3p, hsa-miR-20a-5p, hsa-let-7f-1-3p, hsa-miR-4797-5p, hsa-miR-376c-3p, hsa-miR-219b-3p, hsa-miR-34a-5p, hsa-miR-6742-3p, hsa-miR-6865-3p, hsa-miR-3934-5p, hsa-miR-5007-3p,
hsa-miR-329-5p, hsa-miR-580-5p, hsa-miR-548ah-3p, hsa-miR-6766-3p, hsa-miR-3925-5p, hsa-miR-4286, hsa-miR-367-5p, hsa-miR-5000-3p, hsa-miR-6857-3p, hsa-miR-518c-3p, hsa-miR-137-3p, hsa-miR-374b-5p, hsa-miR-133b, hsa-miR-485-5p, hsa-miR-561-3p, hsa-miR-4790-3p, hsa-miR-103a-3p, hsa-miR-6737-5p, hsa-miR-623, hsa-miR-4472, hsa-miR-493-3p, hsa-miR-1301-3p, hsa-miR-6088, hsa-miR-324-3p, hsa-miR-1203,
hsa-miR-301b-3p, hsa-miR-4664-5p, hsa-miR-4782-3p, hsa-miR-216b-5p, hsa-miR-374a-5p, hsa-miR-3157-3p, hsa-miR-1976, hsa-miR-4320, hsa-miR-5591-3p, hsa-miR-1226-3p, hsa-miR-18a-5p, hsa-let-7g-5p, hsa-miR-5580-3p, hsa-miR-4487, hsa-miR-5196-3p, hsa-miR-4663, hsa-miR-8076, hsa-miR-877-5p, hsa-miR-8077, hsa-miR-200a-3p, hsa-miR-196a-3p, hsa-miR-4761-3p, hsa-miR-6884-5p, hsa-miR-340-3p, hsa-miR-143-3p,
hsa-miR-302f, hsa-miR-504-3p, hsa-miR-196a-5p, hsa-miR-4708-5p, hsa-miR-7515, hsa-miR-8059, hsa-miR-548z, hsa-miR-4279, hsa-miR-3689a-3p, hsa-miR-6083, hsa-miR-6733-5p, hsa-miR-4695-5p, hsa-miR-340-5p, hsa-miR-4789-5p, hsa-miR-517c-3p, hsa-miR-15a-3p, hsa-miR-4311, hsa-miR-202-3p, hsa-miR-4769-3p, hsa-miR-544b, hsa-miR-4270, hsa-miR-6811-5p, hsa-miR-6751-5p, hsa-miR-6870-5p, hsa-miR-544a,
hsa-miR-6813-3p, hsa-miR-6878-5p, hsa-miR-3677-5p, hsa-miR-6130, hsa-miR-4441, hsa-miR-10a-5p, hsa-miR-190a-3p, hsa-miR-16-1-3p, hsa-miR-2114-5p, hsa-miR-6871-3p, hsa-miR-4726-3p, hsa-miR-4779, hsa-miR-876-3p, hsa-miR-548j-3p, hsa-miR-4644, hsa-miR-211-3p, hsa-miR-32-5p, hsa-miR-4666b, hsa-miR-15a-5p, hsa-miR-940, hsa-miR-4638-3p, hsa-miR-548aq-3p, hsa-miR-6778-5p, hsa-miR-4258, hsa-miR-5100,
hsa-miR-466, hsa-miR-4471, hsa-miR-4736, hsa-miR-5703, hsa-miR-1277-5p, hsa-miR-186-5p, hsa-miR-604, hsa-miR-6851-5p, hsa-miR-371a-5p, hsa-miR-3689c, hsa-miR-6516-5p, hsa-miR-32-3p, hsa-miR-27a-3p, hsa-miR-652-3p, hsa-miR-602, hsa-miR-4492, hsa-miR-6829-5p, hsa-miR-548aj-3p, hsa-miR-1247-3p, hsa-miR-6840-3p, hsa-miR-7160-5p, hsa-miR-1260b, hsa-miR-129-1-3p, hsa-miR-5590-3p, hsa-miR-6779-3p,
hsa-miR-1273h-5p, hsa-miR-4690-3p, hsa-miR-889-5p, hsa-miR-4477a, hsa-miR-193b-3p, hsa-miR-423-5p, hsa-miR-642a-3p, hsa-miR-6780a-5p, hsa-miR-6782-5p, hsa-miR-95-5p, hsa-miR-19b-3p, hsa-miR-7151-3p, hsa-miR-548bb-3p, hsa-miR-520h, hsa-miR-5004-5p, hsa-let-7b-3p, hsa-miR-6127, hsa-miR-6791-3p, hsa-miR-379-3p, hsa-miR-548g-3p, hsa-miR-5683, hsa-miR-1275, hsa-miR-4505, hsa-miR-4513, hsa-miR-6758-3p,
hsa-let-7e-5p, hsa-miR-337-3p, hsa-miR-7978, hsa-miR-3936, hsa-miR-16-2-3p, hsa-miR-206, hsa-miR-1185-2-3p, hsa-miR-3919, hsa-miR-6720-5p, hsa-miR-127-3p, hsa-miR-874-3p, hsa-miR-5787, hsa-miR-548c-5p, hsa-miR-6797-5p, hsa-let-7c-5p, hsa-miR-452-5p, hsa-miR-3149, hsa-miR-1296-3p, hsa-miR-200c-3p, hsa-miR-520g-3p, hsa-miR-6842-5p, hsa-miR-6514-3p, hsa-miR-4529-5p, hsa-miR-514a-5p, hsa-miR-3678-3p,
hsa-miR-4725-5p, hsa-miR-6838-5p, hsa-miR-23b-3p, hsa-miR-3156-3p, hsa-miR-877-3p, hsa-miR-367-3p, hsa-miR-4421, hsa-miR-6808-5p, hsa-miR-4432, hsa-miR-4700-3p, hsa-miR-185-5p, hsa-miR-548ad-5p, hsa-miR-3192-5p, hsa-miR-302c-5p, hsa-miR-23b-5p, hsa-miR-3158-5p, hsa-miR-92a-3p, hsa-miR-6852-5p, hsa-miR-4654, hsa-miR-330-3p, hsa-miR-423-3p, hsa-miR-1236-3p, hsa-miR-5047, hsa-miR-498-5p, hsa-miR-2110,
hsa-miR-8057, hsa-miR-25-3p, hsa-miR-128-1-5p, hsa-miR-17-3p, hsa-miR-4260, hsa-miR-551b-5p, hsa-miR-4420, hsa-miR-93-5p, hsa-miR-654-5p, hsa-miR-548x-3p, hsa-miR-335-5p, hsa-miR-6770-5p, hsa-miR-302b-3p, hsa-miR-3664-5p, hsa-miR-8071, hsa-miR-6722-5p, hsa-miR-890, hsa-miR-6766-5p, hsa-miR-4687-5p, hsa-miR-548ah-5p, hsa-miR-661, hsa-miR-30c-1-3p, hsa-miR-4773, hsa-miR-6778-3p, hsa-miR-361-3p,
hsa-miR-548t-5p, hsa-miR-155-5p, hsa-miR-5586-3p, hsa-miR-4478, hsa-miR-1289, hsa-miR-5011-5p, hsa-miR-5588-3p, hsa-miR-451b, hsa-miR-6761-5p, hsa-miR-30a-3p, hsa-miR-122-5p, hsa-miR-6815-3p, hsa-miR-920, hsa-miR-455-3p, hsa-miR-4434, hsa-miR-548a-5p, hsa-miR-1224-3p, hsa-miR-3620-5p, hsa-miR-6895-5p, hsa-miR-526b-5p, hsa-miR-600, hsa-miR-943, hsa-miR-4269, hsa-miR-5692a, hsa-miR-126-3p,
hsa-miR-4789-3p, hsa-miR-548az-5p, hsa-miR-664a-3p, hsa-miR-4707-3p, hsa-miR-3689d, hsa-miR-4703-5p, hsa-miR-638, hsa-miR-188-3p, hsa-miR-1279, hsa-miR-5693, hsa-miR-150-3p, hsa-miR-3133, hsa-miR-6857-5p, hsa-miR-3175, hsa-miR-6757-3p, hsa-miR-4252, hsa-miR-1296-5p, hsa-miR-3165, hsa-miR-23a-3p, hsa-miR-378d, hsa-miR-212-3p, hsa-miR-4784, hsa-miR-3646, hsa-miR-605-3p, hsa-miR-338-5p,
hsa-miR-4651, hsa-miR-562, hsa-miR-125b-1-3p, hsa-miR-4793-3p, hsa-miR-6515-5p, hsa-miR-421, hsa-miR-1910-3p, hsa-miR-4284, hsa-miR-7-5p, hsa-miR-378e, hsa-miR-339-5p, hsa-miR-302a-3p, hsa-miR-454-3p, hsa-miR-7977, hsa-miR-106b-3p, hsa-miR-4733-3p, hsa-miR-7162-3p, hsa-miR-541-3p, hsa-miR-4276, hsa-miR-4690-5p, hsa-miR-6749-3p, hsa-miR-10b-5p, hsa-miR-6855-3p, hsa-miR-574-5p, hsa-miR-1587,
hsa-miR-6839-5p, hsa-miR-6779-5p, hsa-miR-193a-3p, hsa-miR-1265, hsa-miR-6752-5p, hsa-miR-4464, hsa-miR-6756-5p, hsa-miR-153-5p, hsa-miR-766-3p, hsa-miR-4456, hsa-miR-26b-5p, hsa-miR-4751, hsa-miR-3196, hsa-miR-323a-5p, hsa-miR-5702, hsa-miR-373-5p, hsa-miR-130b-3p, hsa-miR-6838-3p, hsa-miR-422a, hsa-miR-6803-5p, hsa-miR-4481, hsa-miR-214-5p, hsa-miR-29c-5p, hsa-miR-4665-5p, hsa-miR-138-5p,
hsa-miR-31-5p, hsa-miR-204-5p, hsa-miR-4646-5p, hsa-miR-6732-3p, hsa-miR-211-5p, hsa-miR-4648, hsa-miR-411-3p, hsa-miR-7155-3p, hsa-miR-18b-3p, hsa-miR-125a-3p, hsa-miR-539-5p, hsa-miR-129-5p, hsa-miR-938, hsa-miR-3119, hsa-miR-194-3p, hsa-miR-135b-5p, hsa-miR-183-5p, hsa-miR-6086, hsa-miR-548ab, hsa-miR-491-5p, hsa-miR-4430, hsa-miR-6835-3p, hsa-miR-377-3p, hsa-miR-6809-5p, hsa-miR-1249-5p,
hsa-miR-378c, hsa-miR-508-5p, hsa-miR-552-3p, hsa-miR-15b-5p, hsa-miR-29b-3p, hsa-miR-6128, hsa-miR-132-3p, hsa-miR-6806-5p, hsa-miR-200b-3p, hsa-miR-6827-5p, hsa-miR-326, hsa-miR-30d-5p, hsa-miR-5001-5p, hsa-miR-30d-3p, hsa-miR-4760-3p, hsa-miR-218-5p, hsa-miR-6511b-5p, hsa-miR-4436a, hsa-miR-4300, hsa-miR-3652, hsa-miR-4445-5p, hsa-miR-4741, hsa-miR-100-5p, hsa-miR-548ae-5p, hsa-miR-152-3p,
hsa-miR-7113-5p, hsa-miR-3136-3p, hsa-miR-6812-3p, hsa-miR-2114-3p, hsa-miR-1233-3p, hsa-miR-107, hsa-miR-4738-5p, hsa-miR-6739-5p, hsa-miR-548ak, hsa-miR-410-3p, hsa-miR-548ay-3p, hsa-miR-487a-3p, hsa-miR-5000-5p, hsa-miR-130a-3p, hsa-miR-4322, hsa-miR-5572, hsa-miR-6758-5p, hsa-let-7f-5p, hsa-miR-6736-3p, hsa-miR-7158-3p, hsa-miR-516b-5p, hsa-miR-548ac, hsa-miR-4710, hsa-miR-6129, hsa-miR-4510,
hsa-miR-548ar-5p, hsa-miR-6715b-5p, hsa-miR-6849-3p, hsa-miR-4522, hsa-miR-548d-3p, hsa-miR-517b-3p, hsa-miR-5193, hsa-miR-6727-3p, hsa-miR-1185-1-3p, hsa-miR-204-3p, hsa-miR-1228-3p, hsa-miR-26a-5p, hsa-miR-1245b-3p, hsa-miR-139-3p, hsa-miR-5194, hsa-miR-548ap-3p, hsa-miR-580-3p, hsa-miR-505-5p, hsa-miR-4306, hsa-miR-942-3p, hsa-miR-4299, hsa-let-7a-3p, hsa-miR-20b-3p, hsa-miR-558, hsa-miR-122b-3p,
hsa-miR-548av-3p, hsa-miR-6077, hsa-miR-3685, hsa-miR-5587-3p, hsa-miR-5197-5p, hsa-miR-375-3p, hsa-miR-6505-3p, hsa-miR-424-5p, hsa-miR-5094, hsa-miR-4748, hsa-miR-6788-5p, hsa-miR-302b-5p, hsa-miR-6512-3p, hsa-miR-663a, hsa-miR-4516, hsa-miR-1207-5p, hsa-miR-8085, hsa-miR-5093, hsa-miR-3650, hsa-miR-517a-3p, hsa-miR-548as-5p, hsa-miR-506-5p, hsa-miR-142-5p, hsa-miR-1909-3p, hsa-miR-548ap-5p,
hsa-miR-192-5p, hsa-miR-6747-3p, hsa-miR-1183, hsa-miR-892c-5p, hsa-miR-6744-3p, hsa-miR-6734-5p, hsa-miR-548ay-5p, hsa-miR-195-5p, hsa-miR-6883-5p, hsa-miR-16-5p, hsa-miR-6747-5p, hsa-miR-143-5p, hsa-miR-28-3p, hsa-miR-5006-3p, hsa-miR-7159-3p, hsa-miR-1304-3p, hsa-miR-6780b-5p, hsa-miR-6760-5p, hsa-miR-497-5p, hsa-miR-892b, hsa-miR-5688, hsa-miR-155-3p, hsa-miR-6893-5p, hsa-miR-2909, hsa-miR-548bb-5p,
hsa-miR-8069, hsa-miR-7847-3p, hsa-miR-106b-5p, hsa-miR-30e-3p, hsa-miR-3942-5p, hsa-miR-4443, hsa-miR-6894-3p, hsa-miR-6869-5p, hsa-miR-5689, hsa-miR-4433b-5p, hsa-miR-6856-5p, hsa-miR-378i, hsa-miR-6715b-3p, hsa-miR-149-5p, hsa-miR-148b-3p, hsa-miR-101-3p, hsa-miR-1243, hsa-miR-324-5p, hsa-miR-873-5p, hsa-miR-217-5p, hsa-miR-144-3p, hsa-miR-3136-5p, hsa-miR-548aq-5p, hsa-miR-505-3p, hsa-miR-6783-5p,
hsa-miR-6794-3p, hsa-miR-3122, hsa-miR-4755-3p, hsa-miR-3622b-5p, hsa-miR-6880-5p, hsa-miR-4450, hsa-miR-198, hsa-miR-548au-5p, hsa-miR-4635, hsa-miR-221-3p, hsa-miR-4296, hsa-miR-4666a-3p, hsa-miR-4512, hsa-miR-4769-5p, hsa-miR-6798-5p, hsa-miR-663b, hsa-miR-101-5p, hsa-miR-7855-5p, hsa-miR-1972, hsa-miR-500a-5p, hsa-miR-6783-3p, hsa-miR-4324, hsa-miR-29a-3p, hsa-miR-4753-3p, hsa-miR-653-5p,
hsa-miR-4662a-5p, hsa-miR-5685, hsa-miR-4742-3p, hsa-miR-4745-5p, hsa-miR-3153, hsa-miR-331-3p, hsa-miR-6859-3p, hsa-miR-186-3p, hsa-miR-330-5p, hsa-miR-3945, hsa-let-7a-5p, hsa-miR-26a-1-3p, hsa-miR-4455, hsa-miR-1224-5p, hsa-miR-7108-5p, hsa-miR-3651, hsa-miR-23a-5p, hsa-miR-875-3p, hsa-miR-548am-5p, hsa-miR-6722-3p, hsa-miR-6501-3p, hsa-miR-223-5p, hsa-miR-6878-3p, hsa-miR-30c-2-3p, hsa-miR-380-3p,
hsa-miR-4795-5p, hsa-let-7b-5p, hsa-miR-660-3p, hsa-let-7d-5p, hsa-miR-222-3p, hsa-miR-4656, hsa-miR-300, hsa-miR-33a-5p, hsa-miR-4525, hsa-miR-6762-3p, hsa-miR-6133, hsa-miR-887-5p, hsa-miR-3170, hsa-miR-3184-5p, hsa-miR-30e-5p, hsa-miR-200c-5p, hsa-miR-6731-5p, hsa-miR-6720-3p, hsa-miR-7850-5p, hsa-miR-4742-5p, hsa-miR-6726-5p, hsa-miR-181a-5p, hsa-miR-372-5p, hsa-miR-1260a, hsa-miR-124-3p,
hsa-miR-150-5p, hsa-miR-6769b-5p, hsa-miR-450a-5p, hsa-miR-548b-5p, hsa-miR-5706, hsa-miR-655-5p, hsa-miR-203a-3p, hsa-miR-320e, hsa-miR-4725-3p, hsa-miR-744-5p, hsa-miR-6134, hsa-miR-6759-5p, hsa-miR-5699-3p, hsa-miR-5003-5p, hsa-miR-342-5p, hsa-miR-3135a, hsa-miR-8055, hsa-miR-2113, hsa-miR-4717-5p, hsa-miR-6510-5p, hsa-miR-30a-5p, hsa-miR-1283, hsa-miR-6785-5p, hsa-miR-6835-5p, hsa-miR-6499-3p,
hsa-miR-136-3p, hsa-miR-5009-3p, hsa-miR-3942-3p, hsa-miR-3065-5p, hsa-miR-371b-5p, hsa-miR-4433a-3p, hsa-miR-4728-5p, hsa-miR-378a-3p, hsa-miR-3924, hsa-miR-3689b-3p, hsa-miR-4650-5p, hsa-miR-2117, hsa-miR-3667-5p, hsa-miR-6730-3p, hsa-miR-526b-3p, hsa-miR-1-3p, hsa-miR-619-5p, hsa-miR-6819-5p, hsa-miR-1264, hsa-miR-612, hsa-miR-5010-3p, hsa-miR-548at-3p, hsa-miR-384, hsa-miR-30b-5p, hsa-miR-7111-5p,
hsa-miR-4782-5p, hsa-miR-5089-5p, hsa-miR-548c-3p, hsa-miR-6799-5p, hsa-miR-513b-3p, hsa-miR-6777-5p, hsa-miR-504-5p, hsa-miR-4500, hsa-miR-6090, hsa-miR-588, hsa-miR-4261, hsa-miR-3198, hsa-miR-3609, hsa-miR-4439, hsa-miR-4446-5p, hsa-miR-6793-3p, hsa-miR-4534, hsa-miR-548y, hsa-miR-4675, hsa-miR-548aa, hsa-miR-6809-3p, hsa-miR-6506-5p, hsa-miR-4536-3p, hsa-miR-3679-3p, hsa-miR-194-5p,
hsa-miR-548w, hsa-miR-378b, hsa-miR-6755-3p, hsa-miR-4722-3p, hsa-miR-6894-5p, hsa-miR-765, hsa-let-7f-2-3p, hsa-miR-3943, hsa-miR-6165, hsa-miR-93-3p, hsa-miR-8082, hsa-miR-4474-5p, hsa-miR-548n, hsa-miR-532-3p, hsa-miR-377-5p, hsa-miR-584-3p, hsa-miR-20b-5p, hsa-miR-6830-5p, hsa-miR-6823-3p, hsa-miR-6797-3p, hsa-miR-146a-5p, hsa-miR-3668, hsa-miR-6886-3p, hsa-miR-195-3p, hsa-miR-7160-3p,
hsa-miR-3613-3p, hsa-miR-7156-3p, hsa-miR-615-3p, hsa-miR-21-5p, hsa-miR-548o-5p
